Relations of Homo sapiens PISD in curated interaction databases, through Pathway Commons

PISD interacts with APEX1 (BioGRID) [PMID 28986522]; AQP3 (BioGRID) [PMID 33961781]; ATF2 (BIND) [PMID 15546613]; B4GAT1 (BioGRID) [PMID 33961781]; BRCA1 (BioGRID) [PMID 22990118]; BRICD5 (BioGRID) [PMID 33961781]; BSG (BioGRID) [PMID 33961781]; C1QA (BioGRID) [PMID 33961781]; C1QL1 (HPRD) [PMID 16169070]; CACNG4 (BioGRID) [PMID 33961781]; CALCOCO2 (BioGRID) [PMID 33545068]; CFTR (IntAct) [PMID 35156780]; CHIA (BioGRID) [PMID 33961781]; CIDEB (IntAct/BioGRID) [PMID 32296183]; CLEC16A (BioGRID) [PMID 36538041]; CLEC4E (BioGRID) [PMID 33961781]; CUL3 (BioGRID) [PMID 35563538]; CUL4A (BioGRID) [PMID 36688959]; CXCR4 (BioGRID) [PMID 33961781]; DAGLB (IntAct/BioGRID/HPRD) [PMID 16169070]; DENND4A (BIND) [PMID 14980218]; DHX29 (IntAct/BioGRID) [PMID 16169070]; DNAJA2 (BioGRID) [PMID 33961781]; E2F1 (BIND) [PMID 11799066, 11799067]; E2F4 (BIND) [PMID 11799066, 11799067, 15525513, 15782160].
PISD interacts with EGLN3 (BioGRID) [PMID 26972000]; ESR1 (BIND) [PMID 16009131]; ESR2 (BioGRID) [PMID 29509190]; ETFBKMT (BioGRID) [PMID 33961781]; FOXA1 (BIND) [PMID 16009131]; GPR182 (BioGRID) [PMID 33961781]; H3-4 (BIND) [PMID 15680324]; HEATR6 (BIND) [PMID 16009131]; HLA-C (BioGRID) [PMID 33961781]; HLA-DQA1 (BioGRID) [PMID 33961781]; HNRNPA1L2 (BioGRID) [PMID 33961781]; HNRNPL (BioGRID) [PMID 28611215]; HSCB (IntAct/BioGRID) [PMID 28380382]; HYAL1 (BioGRID) [PMID 33961781]; IFT140 (IntAct/BioGRID) [PMID 27173435]; IGLL5 (BioGRID) [PMID 33961781]; INS (BioGRID) [PMID 32457219]; ITFG1 (BioGRID) [PMID 25437307]; ITLN1 (BioGRID) [PMID 33961781]; JUN (BIND) [PMID 15546613]; KIF15 (IntAct/BioGRID) [PMID 26496610]; KLRC1 (BioGRID) [PMID 33961781]; LDLRAD1 (BioGRID) [PMID 33961781]; LRRC25 (BioGRID) [PMID 33961781]; LRRK2 (IntAct) [PMID 31046837].
PISD interacts with MAP2K2 (BioGRID) [PMID 33961781]; MFSD4A (BioGRID) [PMID 33961781]; NUBP2 (BioGRID) [PMID 33961781]; PCDHB3 (BioGRID) [PMID 33961781]; PCDHB7 (BioGRID) [PMID 33961781]; POLR2A (BIND) [PMID 15899964, 16009131]; PSME3IP1 (BioGRID) [PMID 33961781]; PTPN1 (BioGRID) [PMID 27432908]; RAMP3 (BioGRID) [PMID 33961781]; RBL2 (BIND) [PMID 15525513]; RELA (BIND) [PMID 14527995]; RIGI (BioGRID) [PMID 32513696]; RIPK4 (IntAct/BioGRID) [PMID 26972000]; SLC22A9 (BioGRID) [PMID 33961781]; SP1 (BIND) [PMID 14980218]; STK16 (BioGRID) [PMID 33961781]; TAF1 (BIND) [PMID 15899964]; TIPARP (BioGRID) [PMID 35439318]; TMEM150A (BioGRID) [PMID 33961781]; TMPRSS5 (BioGRID) [PMID 33961781]; TP53 (BIND) [PMID 14980218]; TPK1 (BioGRID) [PMID 33961781]; TRAF3 (BioGRID) [PMID 34745083]; TUBB2A (BioGRID) [PMID 33961781]; VSIG4 (BioGRID) [PMID 33961781].
PISD interacts with WDR19 (IntAct/BioGRID) [PMID 27173435]; ZRANB1 (BioGRID) [PMID 35944360].